Organism: Rattus norvegicus
Source: Gene Ontology annotations
Aspect: molecular function
Evidence codes: IBA biological aspect of ancestor; IEA electronic annotation; ISO sequence orthology

Genes annotated directly (1):
- Cox10: enables, IEA; IBA; ISO

GO term: protoheme IX farnesyltransferase activity
Catalysis of the reaction: protoheme IX + (2E,6E)-farnesyl diphosphate + H2O = heme O + diphosphate.
Identifier: GO:0008495
Synonyms: haem O synthase activity; heme A:farnesyltransferase activity; heme O synthase activity; protohaem IX farnesyltransferase activity
Parent terms: is a prenyltransferase activity
